# integrator complex

Organism: Bos taurus
Source: Gene Ontology annotations
Aspect: cellular component
Evidence codes: IBA biological aspect of ancestor; IEA electronic annotation; ISS sequence or structural similarity

A protein complex that stably associates with the C-terminus of RNA polymerase II and mediates 3'-end processing of small nuclear RNAs generated by RNA polymerase II.

Genes annotated directly (6):
- INTS11 (integrator complex subunit 11): part of, IEA; ISS
- INTS12 (integrator complex subunit 12): part of, IBA; IEA
- INTS6 (integrator complex subunit 6): part of, IBA; IEA
- INTS6L (integrator complex subunit 6 like): part of, IBA
- INTS7 (integrator complex subunit 7): part of, IEA; ISS; IBA
- INTS9 (integrator complex subunit 9): part of, IEA; IBA; ISS

Genes annotated directly: part of, IEA (11):
INTS1, INTS10, INTS13, INTS14, INTS15, INTS2, INTS3, INTS4, INTS5, NIPBL, PPP2CA

Identifier: GO:0032039
Parent terms: is a nuclear protein-containing complex
